Organism: Danio rerio
Source: Gene Ontology annotations
Aspect: molecular function
Evidence codes: IEA electronic annotation

Genes annotated directly: enables, IEA (10):
- pikfyve
- pip4k2ab (phosphatidylinositol-5-phosphate 4-kinase, type II, alpha b)
- pip4k2cb (phosphatidylinositol-5-phosphate 4-kinase, type II, gamma b)
- pip5k1aa (phosphatidylinositol-4-phosphate 5-kinase, type I, alpha, a)
- pip5k1ab (phosphatidylinositol-4-phosphate 5-kinase, type I, alpha, b)
- pip5k1ba (phosphatidylinositol-4-phosphate 5-kinase, type I, beta a)
- pip5k1bb (phosphatidylinositol-4-phosphate 5-kinase, type I, beta b)
- pip5k1ca (phosphatidylinositol-4-phosphate 5-kinase, type I, gamma a)
- pip5k1cb (phosphatidylinositol-4-phosphate 5-kinase, type I, gamma b)
- pip5kl1 (phosphatidylinositol-4-phosphate 5-kinase-like 1)

Further genes annotated to more specific terms (14):
- pi4k2a
- pi4k2b
- pi4kaa
- pi4kab
- pi4kb
- pik3c2a (phosphatidylinositol-4-phosphate 3-kinase, catalytic subunit type 2 alpha)
- pik3c2b (phosphatidylinositol-4-phosphate 3-kinase, catalytic subunit type 2 beta)
- pik3c2g (phosphatidylinositol-4-phosphate 3-kinase catalytic subunit type 2 gamma)
- pik3c3
- pik3ca (phosphatidylinositol-4,5-bisphosphate 3-kinase, catalytic subunit alpha)
- pik3cb (phosphatidylinositol-4,5-bisphosphate 3-kinase, catalytic subunit beta)
- pik3cg (phosphatidylinositol-4,5-bisphosphate 3-kinase, catalytic subunit gamma)
- si:rp71-17i16.5 (si:rp71-17i16.5)
- zgc:158659 (zgc:158659)

GO term: phosphatidylinositol kinase activity
Catalysis of the reaction: ATP + a phosphatidylinositol = ADP + a phosphatidylinositol phosphate.
Identifier: GO:0052742
Synonyms: 1-phosphatidylinositol kinase activity
Parent terms: is a lipid kinase activity; is a phosphotransferase activity, alcohol group as acceptor
Child terms with annotated genes: 1-phosphatidylinositol-3-phosphate 5-kinase activity (1); 1-phosphatidylinositol 4-kinase activity (5); 1-phosphatidylinositol-3-kinase activity (9); 1-phosphatidylinositol-4-phosphate 5-kinase activity (7); 1-phosphatidylinositol-5-phosphate 4-kinase activity (2); 1-phosphatidylinositol-4-phosphate 3-kinase activity (7); 1-phosphatidylinositol-4,5-bisphosphate 3-kinase activity (6); 1-phosphatidylinositol-5-kinase activity (1)
